Organism: Gallus gallus
Source: Gene Ontology annotations
Aspect: cellular component
Evidence codes: IEA electronic annotation; ISS sequence or structural similarity

Genes annotated directly (4):
- SDF4 (stromal cell derived factor 4): located in, IEA; ISS
- FURIN (furin, paired basic amino acid cleaving enzyme): is active in, IEA
- RAB33B (RAB33B, member RAS oncogene family): located in, ISS; IEA
- TPST2 (tyrosylprotein sulfotransferase 2): is active in, IEA

Genes annotated directly: located in, IEA (5):
- HS3ST1 (heparan sulfate-glucosamine 3-sulfotransferase 1)
- HS3ST1L (heparan sulfate glucosamine 3-O-sulfotransferase 1-like 1)
- HSPG2 (heparan sulfate proteoglycan 2)
- ERO1A (endoplasmic reticulum oxidoreductase 1 alpha)
- ABCC5 (ATP binding cassette subfamily C member 5)

GO term: Golgi lumen
The volume enclosed by the membranes of any cisterna or subcompartment of the Golgi apparatus, including the cis- and trans-Golgi networks.
Identifier: GO:0005796
Synonyms: Golgi apparatus lumen
Parent terms: is a intracellular organelle lumen; part of Golgi apparatus
